Pathway: naltrexone pharmacodynamics pathway
Species: Homo sapiens
Database: Rat Genome Database Pathway Ontology annotations
Description: The pathway of naltrexone-target interaction and of the biochemical or physiological responses to drug. The drug is an antagonist of mu opioid receptor and to a lesser and much lesser extent, the kappa and delta opioid receptors, respectively. Genetic variations can cause differences in the response of the organism to the drug.
Identifier: PW:0001918
Parent terms: is a naltrexone drug pathway
Evidence codes: EXP inferred from experiment

Genes annotated directly: EXP from SMPDB (30):
- SCN10A (sodium voltage-gated channel alpha subunit 10)
- SLC6A3 (solute carrier family 6 member 3)
- DRD1 (dopamine receptor D1)
- ATP1A4 (ATPase Na+/K+ transporting subunit alpha 4)
- HTR1A (5-hydroxytryptamine receptor 1A)
- ATP1B1 (ATPase Na+/K+ transporting subunit beta 1)
- ATP1A3 (ATPase Na+/K+ transporting subunit alpha 3)
- PCSK2 (proprotein convertase subtilisin/kexin type 2)
- GRIN2A (glutamate ionotropic receptor NMDA type subunit 2A)
- ADRA1A (adrenoceptor alpha 1A)
- SLC6A2 (solute carrier family 6 member 2)
- POMC (proopiomelanocortin)
- CACNB1 (calcium voltage-gated channel auxiliary subunit beta 1)
- OPRM1 (opioid receptor mu 1)
- ATP1B4 (ATPase Na+/K+ transporting family member beta 4)
- CACNA2D2 (calcium voltage-gated channel auxiliary subunit alpha2delta 2)
- ATP1A1 (ATPase Na+/K+ transporting subunit alpha 1)
- KCND2 (potassium voltage-gated channel subfamily D member 2)
- KCNIP2 (potassium voltage-gated channel interacting protein 2)
- FXYD2 (FXYD domain containing ion transport regulator 2)
- ATP1B3 (ATPase Na+/K+ transporting subunit beta 3)
- CHRNB2 (cholinergic receptor nicotinic beta 2 subunit)
- GRIN3A (glutamate ionotropic receptor NMDA type subunit 3A)
- CHRNA4 (cholinergic receptor nicotinic alpha 4 subunit)
- ATP1B2 (ATPase Na+/K+ transporting subunit beta 2)
- SCN1B (sodium voltage-gated channel beta subunit 1)
- GRIN1 (glutamate ionotropic receptor NMDA type subunit 1)
- CACNA1A (calcium voltage-gated channel subunit alpha1 A)
- SLC6A4 (solute carrier family 6 member 4)
- ATP1A2 (ATPase Na+/K+ transporting subunit alpha 2)
